Organism: Homo sapiens
Source: Harmonizome dataset COMPARTMENTS Text-mining Protein Localization Evidence Scores 2025
Set type: cellular component
Association: protein-cellular component associations from automated text-mining of biomedical literature
Measurement: association by text-mining

Genes (881):
PLCZ1, GDF9, BMP15, WBP2NL, ZP2, ZP3, FBF1, AMH, ASTL, IZUMO1, EGF, POU5F1, ZP4, GNRH1, TMEM95, FSHR, NLRP5, FIGLA, SPACA6, CDK1, CDX2, DPY19L2, NANOG, TLE6, TET3,
KHDC3L, INS, PRSS27, LHCGR, GSTO2, DNMT1, BICD1, SOX2, ZAR1, GAPDH, PDE3A, CAPZA3, SPATA16, WEE2, H1-8, IZUMO1R, H3-3B, CYP19A1, PIWIL1, BTG4, DNMT3A, SNRPN, H3-5, H3-4, H3-7,
SLCO2A1, DAZL, NPRL2, H1-0, YBX2, ZAR1L, PADI6, ZSCAN4, IGF1, CCNB1, PIWIL4, HAS2, DPPA3, CPEB1, TFAM, DNTT, DDX4, LGALS4, BCL2, FOXL2, ACR, NPM2, GTSF1, GJA4, DNMT3B,
KDM4D, KLF4, FMN2, ITPR1, NPPC, CASP3, IGF2R, NANOS2, OVGP1, NOBOX, SRY, GPR12, ZFP57, NUMA1, SAGE1, PLCD1, H2AZ1, GJA1, DNMT3L, WBP2, EREG, LIF, PXDN, BAX, SPAG9,
CYP11A1, H2AC20, H2AC19, PCNT, FABP3, TSSK6, SPACA3, COIL, KITLG, DCST2, TRPV3, IQCN, PAPOLA, MAJIN, PTK2B, H2BC21, DPPA2, ZPBP, ACTL9, NANOS1, H6PD, DCST1, GPR3, PRKCA, AGO3,
TET1, SPATA24, IGF2, H4C15, H4C7, PRDM14, PRKACG, CXXC1, PRKACB, MYC, TP53, LIN28A, TUBB8, HSD17B1, LYZL6, KDM4B, STRA8, TEAD4, TNFAIP6, QRSL1, FOXO3, KDM5B, GNPDA1, OR4K14, CD9,
CD163L1, H2AX, PAPOLB, CTNNB1, MYH14, COX8A, POLGARF, OOEP, AKT1, GNRHR, FST, KISS1, WNT4, PAPOLG, TGFB1, SRRM5, PIK3CB, USP9Y, MC2R, ESR1, PIK3CG, PGRMC1, FBXO43, HDAC1, BMP6,
MEST, PIK3CA, THAP7, CLSTN1, SOFU1, MAPK3, DMRT1, LYZL4, CPEB4, KLHL10, BTC, STAU1, ADAM2, AMHR2, SETDB1, DAZ1, SOX9, PCNX1, CPEB2, PLIN2, BCL2L10, CYCS, PRM2, EHMT2, NANOS3,
TDRD6, MAP7, FABP9, PGR, PRDX1, ZNF445, KIT, SMC1B, POTEF, SOHLH1, SOD2, POLG2, PCNA, MASTL, H2AC4, ANXA5, FBL, PTTG1, DICER1, PATL2, HSD17B8, AURKB, PRSS41, TENT2, HSPA4,
OR4N5, PSMG2, BMP4, SPACA1, TDG, ESPL1, PXDNL, UHRF1, UBTF, TCF7L2, AKAP4, PLK1, FSHB, FYN, CYP17A1, DIAPH2, MACROH2A2, GPR146, PTTG2, SLC39A10, CNOT7, TEKT1, SIRT1, HSD3B1, DPPA4,
CALM3, PHF7, SOD1, PABPN1L, SYCP3, KIFC1, BMPR1B, PEG10, CCNL2, OR10H2, INHBB, NUP107, IQCF1, DNAH8, PTGS2, PRDX3, SOX17, TET2, LEP, GPX3, CCIN, FGF4, BEGAIN, SRSF2, CRISP1,
RPL19, ZNF530, UBL4A, REC8, DIAPH3, CCNB3, PIWIL2, DNM1L, MTOR, SLC5A5, H2BC1, PAQR8, KDM6A, CRISP2, PHGDH, INHA, SMIM12, LSM14B, UCHL3, WNT2, PLEK2, PLEK, GCNA, KIF5B, LHX8,
CDC20, ITPR3, KDM5A, DCTN4, GOLGA8F, WEE1, YWHAZ, CALML6, CALML4, CALML3, CALML5, H2AC11, ANKRD39, TFAP2C, SALL4, FUNDC2, EEF1A1, UTRN, PRKAR1B, DDX3Y, PLIN1, CAMKMT, PLAC8, PEG3, TRPM7,
FABP5, CTSZ, GPX7, RHCG, PTEN, GJD3, GPX2, ITPRID2, MEIOB, STAG3, OR52D1, USP50, HECW2, STIM1, GPX6, GPX5, EQTN, GPX8, SLC39A6, SPIRE1, GJB5, ANTXRL, CPSF4L, MRPS2, ABHD5,
EGFR, RHOA, DNAJC5, PRDM1, SFMBT2, FAM151B, MFN2, PPARGC1A, SUV39H1, CS, MIS18A, SPATA18, HADHA, AURKC, ELOVL5, SRC, HSPA1B, TGFA, SIRT3, KDM6B, CNOT6L, PAQR7, HDAC9, NTF4, DLK1,
NLRP2, FGF7, PICK1, MEI1, KLC1, GOLGA6L6, HSPA5, GNRH2, ZKSCAN7, RCC1, NDUFB5, FGF5, PFKP, CCDC169-SOHLH2, CBX1, STOML2, GATA4, FGF9, H2BK1, H2BW2, H2BC12L, PINK1, H2BW1, H2BC13, ATM,
SIRT2, H2BC18, H2BC17, H2BC14, H2BC26, H2BC9, CPSF4, EIF4E, H2BC15, RGPD2, HDAC2, H2BC3, RXFP2, H2BC11, GSTA1, GPAT3, FGF10, H2BC12, HIPK4, CREM, KRT8, TERT, USP25, H2BC4, SGO2,
ZNF773, ABHD3, LCN8, ALDH7A1, H2AZ2, H2BC5, ETV5, XPO6, CTSB, PDS5A, IZUMO2, BCL2L1, XPO1, HID1, PRL, POLR1E, RXFP3, CCDC69, FGF16, ZNF575, DHRS11, HOOK1, PRSS21, BUB3, PFN4,
SLC38A4, SLC71A1, GATA6, EXOSC2, DGKI, CDH17, PFN3, DCTN2, ACSBG1, NR0B1, OR4M2B, DAGLB, ZSCAN5B, GABPB1, BAG5, ELAVL2, ZNF75A, CNBD2, MAP2K1, HECW1, VCP, AKAP3, TOMM20, RNF34, TRIB2,
FGF8, BTG3, COPS3, OR10J1, KIF20A, NR5A1, ACTA1, ASCL2, ESRRB, TUBG1, CPEB3, LPCAT1, OR4N4, KASH5, GOLGA6L1, ATRX, ZNFX1, PPP3R1, BOLL, BMPR2, ALDH1A3, CTCF, CD81, GPAT2, RAB6A,
YWHAE, RLN3, DNAJC11, ORC4, HMBS, CCNB2, AREG, CALR, APOO, FGF22, BYSL, ANLN, FGF6, RFX4, FGF20, PLCG1, KIF11, NLRP7, EIF4ENIF1, NRF1, ZNF449, EED, FGF17, TDRD12, FGF3,
FGF18, GUCA1B, ZNF524, RSPO1, F5, BEND7, FETUB, MFN1, CD36, FMR1, CENPV, TBL1X, RBMY1D, H3C7, ZNF792, AGO1, RPS6, TSSK4, HSP90AB1, SOX3, BRCA1, FBXO15, SIRT7, FANCL, FZR1,
SOX8, SCD, RYR3, RXFP1, ACACA, IHH, OVOL3, PFN1, PTX3, SMC3, TYRP1, POMC, PARD3, POLRMT, SIRT4, WAS, NDN, TSSK1B, ZIC1, LRRC40, ESR2, AKR1B1, YWHAG, MARCKS, CDC42,
ARHGEF2, PIK3C3, ABHD16B, ELOVL6, MFF, MSTN, PHC3, CPT2, NAP1L5, CDYL2, SMARCA4, FUT4, KLC4, SPESP1, SLC5A12, CDH12, FCRL3, KLHL26, CTSS, DRC9, MACROH2A1, ITPKA, PTGER3, UTF1, AFF2,
DGAT2, PPT2, GABARAP, DAAM1, NUP153, JARID2, DND1, MNMIP1, AQP7, FGFR2, FOXG1, SUV39H2, MAPKAPK2, OVCH1, PLPP2, PCDHA4, PPARG, GSN, OLFM1, USF2, PLET1, BUB1, ZBED3, STAT3, GH1,
CFTR, ZFP36L2, BECN1, CTCFL, TCAIM, CDK2, HSP90AA1, NEDD1, RAB11A, BICD2, SEL1L2, LYPLA1, FGR, PABPC1L, MYCBP2, KPNA7, PRDX2, PTGER1, ZFP42, SLC39A7, XBP1, FES, UCHL1, ZNF75D, GOLPH3,
ATG5, GTSF1L, TDRD9, TUBA1C, GRB10, BRCA2, MVP, PNPLA2, TUBA3E, FOXN1, TCL1B, FER, CACNA1H, KIF2A, BICC1, HTN1, AHCTF1, HDAC7, TUBB, HSPA1A, ATF4, CGB2, MAEL, CEPT1, CXCL12,
VPS72, WTAP, TCEAL8, RANBP2, PRSS3, YBX1, PES1, COQ3, RNF2, TXN2, FAM114A2, IGF1R, NR5A2, PLD6, TMEM52, FGG, RPS6KB1, KDM4A, MEIOC, ADCY2, RASGRF1, CYP26B1, PYDC1, KCNQ1, CLEC2L,
CANX, KCNU1, SLC35E3, KDM1B, EHMT1, KDM4E, CDY2B, UBA1, FADS2, ERP44, PSMA1, PMEPA1, FTO, TGIF2LY, IMPA2, PSMD2, PPM1K, SCARB2, GDNF, HSPB1, PHLDA2, SMARCA5, PPP1R3E, NR3C1, DGAT1,
H3C13, TOPAZ1, FGF13, DAB2, RHOB, SCARB1, MYSM1, RFPL4A, PRDX5, VIM, TPRX1, IZUMO3, KLC3, HDAC8, ZBTB5, ARPP19, NGFR, AURKA, CLIP1, TUBA8, RASGRP3, GNAI1, GPX4, BMP8B, ELOVL2,
MYO10, SCN10A, SCIN, SMARCA1, SRSF4, TCL1A, TMEM71, KDM7A, CD44, CHEK2, REXO5, LSM2, DYSF, DOLPP1, CENPA, MAP1B, ZNF689, CCDC90B, MAPK1, FASN, CFL2, ALPL, ECT2, FGFR1, EOMES,
NSF, DACH2, TGFB2, USP42, SOX15, CPT1A, SLC49A3, CKB, THY1, TRIM35, ELF5, BIRC5, TMOD4, CKM, AANAT, PTGER2, KDM5C, MTNR1A, CDC25B, ZFY, SMAD2, SUZ12, WNT7A, SMURF1, SLC30A5,
KRT5, ANKH, TNP2, PSMA2, TUBA1A, ZMYND15, OOSP1, SPIRE2, RPS6KB2, RAD21, IL6, SMC1A, SETD2, INHBA, NKRF, MBOAT2, TLNRD1, ARHGEF37, SHISA4, AKR1C3, NOAZFP, CATSPER1, TFB1M, BTN3A3, HFM1,
YBX3, PAPPA, LIPE, TRIM24, OVCH2, GJB1, TSSK2, GNPDA2, EZH2, APOL3, PKMYT1, CCNA1, SDHA, BTBD8, CBX2, HSPB3, ITGB1, SUB1, SLBP, DIRAS3, LIX1L, TUBB2A, SIRT6, FBN3, SLC30A4,
GPER1, HSPB2, TCEAL9, DPPA5, PLCXD2, H2AB2, JUN, MAP1LC3A, H1-7, ZBTB34, TMEM35A, CKMT2, CKMT1B, ZPR1, CDY1, SLC27A4, GSK3B, SGCE, HDAC3, COPG2, APP, FZD10, TPT1, ESCO2, TMSB4X,
WNT10A, METTL3, DSC3, SCML2, H2AC1, DSPP

Gene list: Ooplasm
Link: http://amigo.geneontology.org/amigo/term/GO:1990917
